positive regulation of intracellular mRNA localization
Mus musculus, Gene Ontology annotations

Any process that activates or increases the frequency, rate or extent of intracellular mRNA localization.

Identifier: GO:1904582
Synonyms: positive regulation of establishment and maintenance of intracellular RNA localization; positive regulation of intracellular mRNA localisation; positive regulation of mRNA localization, intracellular; up regulation of establishment and maintenance of intracellular RNA localization; up regulation of intracellular mRNA localisation; up regulation of intracellular mRNA localization
Parent terms: is a positive regulation of biological process; is a regulation of intracellular mRNA localization
Regulates: positively regulates intracellular mRNA localization
Aspect: biological process
Evidence codes: IEA electronic annotation; ISO sequence orthology; ISS sequence or structural similarity

Genes annotated directly (3):
- Dhx36 (DEAH-box helicase 36): involved in, ISS; ISO; IEA
- Zfp36 (zinc finger protein 36): involved in, ISS; IEA; ISO
- Zfp36l1 (zinc finger protein 36, C3H type-like 1): involved in, ISS; IEA; ISO
